microRNA set: ZMYM1
Species: Homo sapiens
Database: miEAA, miRTarBase mature

microRNAs (91):
hsa-miR-106a-5p hsa-miR-106b-5p hsa-miR-1207-3p hsa-miR-122-3p hsa-miR-1247-3p hsa-miR-1273h-5p hsa-miR-1286 hsa-miR-1303 hsa-miR-149-3p hsa-miR-154-3p hsa-miR-17-5p hsa-miR-1827 hsa-miR-192-5p hsa-miR-193b-5p hsa-miR-197-3p hsa-miR-1976 hsa-miR-20a-5p hsa-miR-20b-5p hsa-miR-2355-5p hsa-miR-24-3p hsa-miR-25-5p hsa-miR-302b-5p hsa-miR-302d-5p hsa-miR-30b-3p hsa-miR-30c-1-3p
hsa-miR-30c-2-3p hsa-miR-3135b hsa-miR-3178 hsa-miR-3192-5p hsa-miR-3689a-3p hsa-miR-3689b-3p hsa-miR-3689c hsa-miR-377-5p hsa-miR-3919 hsa-miR-3929 hsa-miR-4279 hsa-miR-4434 hsa-miR-4436a hsa-miR-4478 hsa-miR-4516 hsa-miR-4531 hsa-miR-4537 hsa-miR-4649-3p hsa-miR-4668-5p hsa-miR-4705 hsa-miR-4722-3p hsa-miR-4722-5p hsa-miR-4728-5p hsa-miR-4768-3p hsa-miR-483-5p
hsa-miR-485-5p hsa-miR-487a-3p hsa-miR-490-3p hsa-miR-5000-3p hsa-miR-519d-3p hsa-miR-526b-3p hsa-miR-539-5p hsa-miR-548az-5p hsa-miR-548t-5p hsa-miR-5690 hsa-miR-5694 hsa-miR-5703 hsa-miR-6086 hsa-miR-6125 hsa-miR-6499-5p hsa-miR-658 hsa-miR-665 hsa-miR-6727-3p hsa-miR-6729-3p hsa-miR-6747-3p hsa-miR-6768-3p hsa-miR-6778-3p hsa-miR-6779-5p hsa-miR-6780a-5p hsa-miR-6785-5p
hsa-miR-6788-5p hsa-miR-6799-5p hsa-miR-6808-5p hsa-miR-6832-5p hsa-miR-6843-3p hsa-miR-6848-3p hsa-miR-6883-5p hsa-miR-6884-5p hsa-miR-6893-5p hsa-miR-7106-5p hsa-miR-7153-3p hsa-miR-7851-3p hsa-miR-7977 hsa-miR-887-5p hsa-miR-93-5p hsa-miR-940
